# PMC7273392-8162524.f1.docx-5-Table 6 Top 20 Up- And Down-Regulated mRNAs In T2DM

Organism: Homo sapiens
Source: Enrichr library Rummagene signatures
Set type: gene sets mined from supplementary tables of open-access papers
Resource: https://rummagene.com/

Labelled up (41):
- TBC1D17 (TBC1 domain family member 17)
- NSD1 (nuclear receptor binding SET domain protein 1)
- LRRC37A3 (leucine rich repeat containing 37 member A3)
- ECSIT (ECSIT signaling integrator)
- LRRC37B (leucine rich repeat containing 37B)
- SPECC1 (sperm antigen with calponin homology and coiled-coil domains 1)
- FOXP1 (forkhead box P1)
- PUF60 (poly(U) binding splicing factor 60)
- SMURF1 (SMAD specific E3 ubiquitin protein ligase 1)
- VAV1 (vav guanine nucleotide exchange factor 1)
- USP8 (ubiquitin specific peptidase 8)
- LRRC37A (leucine rich repeat containing 37A)
- ABHD2 (abhydrolase domain containing 2, acylglycerol lipase)
- ZNF385A (zinc finger protein 385A)
- SIPA1L1 (signal induced proliferation associated 1 like 1)
- TAB2 (TGF-beta activated kinase 1 (MAP3K7) binding protein 2)
- SMC1A (structural maintenance of chromosomes 1A)
- UBE2K (ubiquitin conjugating enzyme E2 K)
- MT-ATP8 (mitochondrially encoded ATP synthase 8)
- TLK1 (tousled like kinase 1)
- FLACC1 (flagellum associated containing coiled-coil domains 1)
- ATM (ATM serine/threonine kinase)
- ATXN2L (ataxin 2 like)
- SLC11A2 (solute carrier family 11 member 2)
- UBAP2L (ubiquitin associated protein 2 like)
- CTSD (cathepsin D)
- TPGS2 (tubulin polyglutamylase complex subunit 2)
- PLEKHB2 (pleckstrin homology domain containing B2)
- ZMYND8 (zinc finger MYND-type containing 8)
- HMOX2 (heme oxygenase 2)
- LRRC37A2 (leucine rich repeat containing 37 member A2)
- POLD1 (DNA polymerase delta 1, catalytic subunit)
- PPP6R3 (protein phosphatase 6 regulatory subunit 3)
- SBNO2 (strawberry notch homolog 2)
- CFL1 (cofilin 1)
- EP400 (E1A binding protein p400)
- SCARF1 (scavenger receptor class F member 1)
- RPLP0 (ribosomal protein lateral stalk subunit P0)
- FCHO1 (FCH and mu domain containing endocytic adaptor 1)
- RPLP0P6 (ribosomal protein lateral stalk subunit P0 pseudogene 6)
- IKZF1 (IKAROS family zinc finger 1)

Study: PMC7273392
